enlarged pulmonary valve
Mus musculus, Mouse Genome Informatics, Mammalian Phenotype annotations of single-gene genotypes

an increase in the total area occupied by the pulmonary valve

Identifier: MP:0010600
Synonyms: enlarged pulmonic valve; enlarged right arterial valve; enlarged right semi-lunar valve; enlarged right semilunar valve; increased pulmonary valve size
Parent terms: is a abnormal pulmonary valve morphology; is a enlarged semilunar valve
Child terms with annotated genes: pulmonary valve hyperplasia (4); pulmonary valve hypertrophy (2)

Genes whose perturbation gives this phenotype (3):
- Adam17 (a disintegrin and metallopeptidase domain 17): Adam17<tm1Imx>/Adam17<tm1Imx> PMID:12773386; Adam17<woe>/Adam17<woe> PMID:20194968
- Efnb2 (ephrin B2): Efnb2<tm1Henk>/Efnb2<tm1Henk> PMID:15223333
- Hbegf (heparin-binding EGF-like growth factor): Hbegf<tm1Dcl>/Hbegf<tm1Dcl> PMID:12773386; Hbegf<tm1.1Mek>/Hbegf<tm1.1Mek> PMID:12621152

Further genes annotated to more specific terms (3):
Zfpm2, Ntrk3, Smad6
